# intracellular ammonium homeostasis

Organism: Homo sapiens
Source: Gene Ontology annotations
Aspect: biological process
Evidence codes: ISS sequence or structural similarity

A homeostatic process involved in the maintenance of a steady state level of ammonium within a cell.

Genes annotated directly (1):
- GLUL (glutamate-ammonia ligase): involved in, ISS

Identifier: GO:0097275
Synonyms: cellular ammonia homeostasis; cellular ammonium homeostasis
Parent terms: is a intracellular chemical homeostasis; is a ammonium homeostasis
